Organism: Homo sapiens
Source: miEAA, NPInter mature

microRNAs (31):
hsa-miR-106a-3p hsa-miR-106b-3p hsa-miR-1227-3p hsa-miR-1290 hsa-miR-1305 hsa-miR-132-3p hsa-miR-17-3p hsa-miR-1910-5p hsa-miR-20a-3p hsa-miR-20b-3p hsa-miR-212-3p hsa-miR-29a-3p hsa-miR-3065-3p hsa-miR-3144-3p hsa-miR-340-3p hsa-miR-4251 hsa-miR-4307 hsa-miR-519d-3p hsa-miR-526b-3p hsa-miR-548a-3p hsa-miR-548e-3p hsa-miR-548f-3p hsa-miR-548x-3p hsa-miR-561-3p hsa-miR-590-3p
hsa-miR-607 hsa-miR-7-1-3p hsa-miR-7-2-3p hsa-miR-892b hsa-miR-93-3p hsa-miR-944

microRNA set: CYP2U1
